Organism: Rattus norvegicus
Source: Gene Ontology annotations
Aspect: biological process
Evidence codes: ISO sequence orthology; ISS sequence or structural similarity

Genes annotated directly (1):
- Hnrnpu (heterogeneous nuclear ribonucleoprotein U): involved in, ISS; ISO

Further genes annotated to more specific terms (1):
Mapre1

GO term: protein localization to spindle microtubule
A process in which a protein is transported to, or maintained in, a location within a spindle microtubule.
Identifier: GO:1902889
Synonyms: protein localisation in spindle microtubule; protein localisation to spindle microtubule; protein localization in spindle microtubule
Parent terms: is a protein localization to microtubule
Child terms with annotated genes: protein localization to astral microtubule (1)
